pre-miRNA binding
Drosophila melanogaster, Gene Ontology annotations

Binding to a precursor microRNA (pre-miRNA) transcript, a stem-loop-containing precursor of microRNA.

Identifier: GO:0070883
Synonyms: pre-microRNA binding; precursor microRNA binding
Parent terms: is a RNA binding
Aspect: molecular function
Evidence codes: IDA direct assay

Genes annotated directly (2):
- Dcr-1 (Dicer-1): enables, IDA PMID:21926993
- DIP1 (DISCO Interacting Protein 1): enables, IDA (has input RNAcentral:URS0000559D93_7227) PMID:20643095
